PMC8544821-DataSheet 11.xlsx-Int Mp-up Mg-Down 15-Geneid
Homo sapiens, Enrichr library Rummagene signatures

Study: PMC8544821
Set type: gene sets mined from supplementary tables of open-access papers
Resource: https://rummagene.com/

Labelled up (11):
CYP4F3 PIK3R2 PLEKHB1 DISP3 HHIPL2 IQCN OLFM4 SLC38A4 FLT3LG TSPAN11 SLC1A2
